# cellular transition metal ion homeostasis (GO:0046916)

Organism: Drosophila melanogaster
Source: FlyEnrichr library GO Biological Process 2018
Set type: genes annotated to a Gene Ontology biological process

Genes (18):
- ABCB7 (ATP binding cassette subfamily B member 7)
- Atox1 (Antioxidant 1 copper chaperone)
- ATP7 (ATP7)
- Catsup (Catecholamines up)
- Ctr1A (Copper transporter 1A)
- Ctr1B (Copper transporter 1B)
- Fer1HCH (Ferritin 1 heavy chain homologue)
- Fer2LCH (Ferritin 2 light chain homologue)
- fh (frataxin)
- foi (fear-of-intimacy)
- IscU (Iron-sulfur cluster assembly enzyme)
- Syx5 (Syntaxin 5)
- VhaAC39-1 (Vacuolar H[+] ATPase AC39 subunit 1)
- Zip71B (Zinc/iron regulated transporter-related protein 71B)
- Zip99C (Zinc/iron regulated transporter-related protein 99C)
- ZnT33D (Zinc transporter 33D)
- ZnT35C (Zinc transporter 35C)
- ZnT63C (Zinc transporter 63C)
